Organism: Homo sapiens
Source: miEAA, miRBase Seed family mature

microRNAs (1):
- hsa-miR-3674

microRNA set: UUGUAGA
